Relations of Homo sapiens SNORD31 in curated interaction databases, through Pathway Commons

SNORD31 interacts with RNA28S5 (IntAct) [PMID 27184079]; RNA5-8S5 (IntAct) [PMID 27184079]; TNIP2 (BioGRID) [PMID 27609421].